Organism: Homo sapiens
Source: Gene Ontology annotations
Aspect: biological process
Evidence codes: IEA electronic annotation

Genes annotated directly (3):
- FOXO3 (forkhead box O3): involved in, IEA
- FOXO4 (forkhead box O4): involved in, IEA
- MDM2 (MDM2 proto-oncogene): involved in, IEA

GO term: response to water-immersion restraint stress
Any process that results in a change in state or activity of a cell or an organism (in terms of movement, secretion, enzyme production, gene expression, etc.) as a result of water immersion while being held immobile.
Identifier: GO:1990785
Synonyms: response to immobilization stress combined with water immersion
Parent terms: is a response to immobilization stress
